ITCH (Homo sapiens): relations recorded in curated interaction databases

ITCH interacts with ADRB2 (IntAct/BioGRID/HPRD) [PMID 18544533, 23236378]; AGO2 (BioGRID) [PMID 32392088]; AMOT (BioGRID) [PMID 22385262, 23564455, 24101513]; ANAPC10 (HPRD) [PMID 16055720]; ANKRD13A (BioGRID) [PMID 31985874]; APBB1 (HPRD) [PMID 16055720]; ARAF (BioGRID) [PMID 31015455]; ARHGEF7 (BioGRID) [PMID 17652093, 26613292, 28235806]; ARID1A (BioGRID/HPRD) [PMID 16055720]; ARRB1 (BioGRID) [PMID 17947233, 18544533]; ARRB2 (BioGRID/HPRD) [PMID 17947233, 18544533]; ARRDC1 (IntAct/BioGRID) [PMID 21191027, 23236378, 23886940, 26186194, 28514442, 33961781]; ARRDC3 (IntAct/BioGRID) [PMID 23236378, 28514442, 29416926, 33961781]; ARRDC4 (IntAct/BioGRID) [PMID 23236378]; ARSH (BioGRID) [PMID 33961781]; ATN1 (BIND/BioGRID/HPRD) [PMID 9647693]; ATXN3 (BioGRID) [PMID 24865853]; BAX (BioGRID) [PMID 32690868]; BECN1 (BioGRID) [PMID 21936852]; BID (BioGRID) [PMID 20392206]; BIN1 (BioGRID) [PMID 26613292, 28235806]; BRAF (BioGRID) [PMID 31015455, 36122630]; C11orf52 (BioGRID) [PMID 34079125]; CAPZB (BioGRID) [PMID 35271311]; CAV1 (BioGRID) [PMID 22275353].
ITCH interacts with CBL (IntAct/BioGRID/HPRD) [PMID 12226085, 19341794]; CBLC (IntAct/BioGRID/HPRD) [PMID 12226085]; CCT2 (HPRD) [PMID 16055720]; CCT4 (HPRD) [PMID 16055720]; CCT7 (HPRD) [PMID 16055720]; CD274 (BioGRID) [PMID 35638972]; CDC34 (BioGRID) [PMID 22496338, 30017913]; CDC42 (BioGRID) [PMID 31871319]; CEP135 (IntAct) [PMID 35709258]; CEP164 (HPRD) [PMID 16055720]; CFH (BioGRID) [PMID 34943047]; CFLAR (BioGRID) [PMID 18559494, 19090833, 19808964, 21474069, 30736843, 31443721 and 2 more]; CFTR (IntAct/BioGRID) [PMID 26618866, 29924966, 36012204]; CGRRF1 (BioGRID) [PMID 32614325, 33961781]; COL18A1 (BioGRID) [PMID 26508657]; COPB2 (BioGRID) [PMID 35271311]; CPSF6 (BIND/IntAct/BioGRID/HPRD) [PMID 16055720, 26508657, 28514442, 35271311, 35831314]; CPSF7 (BioGRID/HPRD) [PMID 16055720]; CSNK2A1 (BioGRID) [PMID 17437719]; CUEDC1 (BioGRID) [PMID 33961781]; CUL3 (IntAct/BioGRID) [PMID 21145461]; CXCR4 (IntAct/BioGRID) [PMID 19116316, 22275353, 24489825, 28264927, 34927784]; CYB561A3 (BioGRID) [PMID 23146885]; CYLD (IntAct/BioGRID) [PMID 22057290]; DAZAP1 (BioGRID/HPRD) [PMID 16055720].
ITCH interacts with DDR1 (IntAct) [PMID 22057045]; DDX20 (BioGRID) [PMID 26908624]; DISC1 (IntAct/BioGRID) [PMID 29961565]; DNAJC5 (BioGRID) [PMID 33957083]; DSCR9 (IntAct) [PMID 35914814]; DTX1 (IntAct/BioGRID/HPRD) [PMID 17028573, 18628966]; DTX3L (BioGRID) [PMID 24790097]; DVL1 (BioGRID) [PMID 22826439]; DVL2 (BioGRID) [PMID 22826439, 26701932, 36398662]; DVL3 (BioGRID) [PMID 22826439, 28455968]; ECH1 (IntAct) [PMID 29426014]; ECI2 (IntAct) [PMID 29426014]; EGFR (BioGRID) [PMID 24797263, 33762435]; ELAVL1 (BioGRID) [PMID 19322201]; ELOVL5 (BioGRID) [PMID 34079125]; ENTREP1 (IntAct/BioGRID) [PMID 26186194, 28514442, 33961781, 34927784]; ENTREP3 (IntAct/BioGRID) [PMID 26186194, 28514442, 33961781]; EPN1 (IntAct) [PMID 34927784]; ERBB3 (BioGRID) [PMID 31443721]; ERBB4 (IntAct/DIP/BioGRID) [PMID 17463226, 18334649]; ERGIC2 (BioGRID) [PMID 34079125]; EWSR1 (BioGRID/HPRD) [PMID 16055720, 35831314]; F8 (BioGRID) [PMID 29515120]; FBXL15 (IntAct/BioGRID) [PMID 21572392]; FBXO42 (BioGRID) [PMID 31549767].
ITCH interacts with FYN (BioGRID) [PMID 16387660]; GAS7 (HPRD) [PMID 16055720]; GBA1 (BioGRID) [PMID 23255161]; GEMIN8 (BioGRID) [PMID 26908624]; GGA3 (BioGRID) [PMID 25195858]; GLI1 (IntAct/BioGRID) [PMID 20818436, 31278361]; GLIS3 (BioGRID) [PMID 26147758]; GNAI2 (BioGRID) [PMID 23071112]; GRAMD4 (BioGRID) [PMID 34841685]; GRAP2 (IntAct/BioGRID) [PMID 26186194, 28514442, 33961781]; GRB2 (BioGRID) [PMID 26344197, 28235806]; GSN (BioGRID) [PMID 25246592]; HAVCR1 (BioGRID) [PMID 29742433]; HDAC6 (BioGRID) [PMID 26508657]; HGS (BioGRID) [PMID 14602072, 26508657]; HNRNPL (BioGRID) [PMID 16055720, 28611215]; HNRNPUL1 (IntAct/BioGRID) [PMID 16055720, 37219487]; HSPA1A (BioGRID) [PMID 32687490]; HSPA1B (BioGRID) [PMID 32687490]; HSPA7 (BioGRID) [PMID 32687490]; HSPA8 (BioGRID) [PMID 32687490]; HTT (BioGRID) [PMID 24865853]; IFITM1 (BioGRID) [PMID 34709727]; IFITM3 (BioGRID/HPRD) [PMID 16055720, 34709727]; IKBKB (BioGRID) [PMID 26603838].
ITCH interacts with IKBKG (BioGRID) [PMID 35715412]; ILDR1 (IntAct/BioGRID) [PMID 28514442, 33961781]; IMPDH2 (BioGRID) [PMID 35831314]; IPO5 (BioGRID) [PMID 35831314]; ITSN1 (BioGRID) [PMID 26613292]; JAG1 (BioGRID) [PMID 35385713]; JPH3 (IntAct) [PMID 32814053]; JUN (BioGRID/HPRD) [PMID 16901904, 17110928, 19806201, 19818398]; JUNB (BioGRID) [PMID 27245101, 28747490]; KDM6B (BioGRID) [PMID 30224337]; KIAA1210 (IntAct) [PMID 37219487]; KIAA1549 (BioGRID) [PMID 31015455, 36122630]; KLF10 (BioGRID) [PMID 18278048]; KPNA2 (BioGRID) [PMID 26508657]; KPNB1 (BioGRID) [PMID 23538446]; KRAS (BioGRID) [PMID 30639242, 34079125]; KSR1 (BioGRID) [PMID 31015455]; LAMTOR1 (BioGRID) [PMID 34079125]; LAPTM5 (BioGRID) [PMID 22009753, 33961781]; LATS1 (BioGRID) [PMID 21212414, 21383157, 23564455, 24107629, 28416659, 34079125]; LDLRAD3 (BioGRID) [PMID 26854353]; LDLRAD4 (IntAct/BioGRID) [PMID 26186194, 28514442, 33961781]; LITAF (BioGRID) [PMID 21326863, 25963657]; LMBR1L (BioGRID) [PMID 31073040]; LRP3 (BioGRID) [PMID 33961781].
ITCH interacts with LRP6 (BioGRID) [PMID 28966723]; LRRK1 (IntAct/BioGRID) [PMID 24947832, 29513927]; LRRK2 (BioGRID) [PMID 26508657]; MAP2 (IntAct) [PMID 37219487]; MAP2K1 (BioGRID) [PMID 31015455]; MAP2K4 (BioGRID) [PMID 19737936]; MAP3K2 (IntAct) [PMID 37219487]; MAP3K7 (BioGRID) [PMID 25632008, 34841685]; MAPK8 (BioGRID) [PMID 16446428]; MARCHF3 (BioGRID) [PMID 32614325]; MARCHF8 (BioGRID) [PMID 32614325]; MARVELD2 (BioGRID) [PMID 28436082, 33100129]; MAVS (BioGRID) [PMID 19881509, 27736772, 35820905]; MDM2 (BioGRID) [PMID 21093410, 26025930]; MGRN1 (BioGRID) [PMID 23253940]; MLANA (IntAct/BioGRID) [PMID 15703212, 20491914, 37219487]; MLKL (BioGRID) [PMID 34999730]; MTSS1 (BioGRID) [PMID 28264927]; MYC (BioGRID) [PMID 29467282]; MYCT1 (IntAct) [PMID 37219487]; N4BP1 (IntAct/DIP/BioGRID) [PMID 17592138]; NAA10 (BioGRID) [PMID 35831314]; NCOA1 (BioGRID) [PMID 16051665]; NDFIP1 (BioGRID) [PMID 25632008, 26245901, 28747490]; NDFIP2 (BioGRID/HPRD) [PMID 15252135, 20522958, 33961781].
ITCH interacts with NEDD4 (HPRD) [PMID 16055720]; NEDD9 (IntAct/BioGRID/HPRD) [PMID 15051726]; NFE2 (BioGRID) [PMID 11318614, 18718448]; NOTCH1 (BioGRID/HPRD) [PMID 10940313, 12682059, 23886940]; NRAS (BioGRID) [PMID 31015455]; NUDT21 (BioGRID/HPRD) [PMID 16055720, 35831314]; NUMB (BioGRID/HPRD) [PMID 12682059, 18628966, 20818436]; OCLN (BioGRID/HPRD) [PMID 11782481, 19478092, 33100129, 34079125]; OPTN (BioGRID) [PMID 33545068]; PABPC1 (BioGRID/HPRD) [PMID 16055720]; PACSIN1 (BioGRID) [PMID 26613292, 28235806]; PCBP2 (BioGRID) [PMID 19881509]; PCNA (BioGRID) [PMID 26508657]; PDCD1LG2 (BioGRID) [PMID 35638972]; PDCD6IP (BioGRID) [PMID 26508657]; PDE2A (BioGRID) [PMID 33087821]; PHB1 (BioGRID) [PMID 27025967]; PI4K2A (IntAct) [PMID 23146885]; PIN1 (HPRD) [PMID 16055720]; PIP4P2 (IntAct) [PMID 37219487]; PLEKHA4 (BioGRID) [PMID 31091453]; PLEKHA5 (HPRD) [PMID 16055720]; PLEKHB2 (BioGRID) [PMID 26186194]; POLR2A (BIND/BioGRID/HPRD) [PMID 16055720, 26508657]; POLR2B (BioGRID/HPRD) [PMID 16055720].
ITCH interacts with POLR2C (BioGRID/HPRD) [PMID 16055720]; POLR2E (BioGRID/HPRD) [PMID 16055720]; POU5F1 (BioGRID) [PMID 19997087, 23255053]; PQBP1 (HPRD) [PMID 16055720]; PRKACA (BioGRID) [PMID 17437719]; PRPF40A (HPRD) [PMID 16055720]; PRRG1 (BioGRID) [PMID 33961781]; PRRG4 (IntAct/BioGRID) [PMID 23873930]; PTCH1 (BioGRID) [PMID 25092867]; RAB7A (BioGRID) [PMID 34432599]; RAB9A (BioGRID) [PMID 34079125]; RAC1 (BioGRID) [PMID 31871319]; RAC2 (BioGRID) [PMID 31871319]; RAC3 (BioGRID) [PMID 31871319]; RAF1 (BioGRID) [PMID 31015455]; RAPGEF3 (HPRD) [PMID 16055720]; RASSF1 (BioGRID) [PMID 27292796]; RASSF5 (BioGRID) [PMID 23538446, 32690868]; RBM14 (IntAct) [PMID 37219487]; RCHY1 (BioGRID) [PMID 33569599]; RHOA (BioGRID) [PMID 31871319]; RHOB (BioGRID) [PMID 31871319]; RHOC (BioGRID) [PMID 31871319]; RHOD (BioGRID) [PMID 31871319]; RHOF (BioGRID) [PMID 31871319].
ITCH interacts with RHOG (BioGRID) [PMID 31871319]; RHOH (BioGRID) [PMID 31871319]; RHOJ (BioGRID) [PMID 31871319]; RHOQ (BioGRID) [PMID 31871319]; RHOU (BioGRID) [PMID 31871319]; RIGI (BioGRID) [PMID 32513696]; RIPK1 (BioGRID/HPRD) [PMID 19131965]; RND1 (BioGRID) [PMID 31871319]; RND2 (BioGRID) [PMID 31871319]; RNF11 (BIND/IntAct/BioGRID/HPRD) [PMID 14559117, 19131965, 20676133, 22507528, 28292929, 31985874]; RNF128 (BioGRID) [PMID 32614325]; RORA (BioGRID) [PMID 33495437, 36114756]; RPA2 (BioGRID) [PMID 35831314]; RPAP2 (BioGRID) [PMID 16055720]; RPAP3 (BioGRID) [PMID 16055720]; RPS27A (DIP) [PMID 17592138]; SARAF (IntAct/BioGRID) [PMID 28514442, 33961781]; SCAMP3 (BioGRID) [PMID 26508657]; SCNN1A (BioGRID) [PMID 11244092]; SCNN1B (BioGRID) [PMID 11244092]; SF1 (BioGRID/HPRD) [PMID 16055720]; SF3A1 (HPRD) [PMID 16055720]; SF3A2 (HPRD) [PMID 16055720]; SF3B1 (HPRD) [PMID 16055720]; SF3B3 (HPRD) [PMID 16055720].
ITCH interacts with SF3B4 (HPRD) [PMID 16055720]; SFN (IntAct/BioGRID) [PMID 15778465]; SGK3 (IntAct/BioGRID/HPRD) [PMID 16888620]; SH3GL1 (BioGRID) [PMID 28235806]; SH3GL2 (BIND/IntAct/BioGRID/HPRD) [PMID 14684745, 14737190, 26613292, 28235806]; SH3GL3 (IntAct/BioGRID) [PMID 31980649]; SH3GLB1 (BioGRID) [PMID 19341794]; SLC1A5 (BioGRID) [PMID 26508657]; SLC3A2 (BioGRID) [PMID 26508657]; SMAD2 (BioGRID) [PMID 15350225]; SMAD3 (IntAct/BioGRID) [PMID 15051726, 37219487]; SMAD4 (BioGRID) [PMID 31932471]; SMAD6 (BioGRID) [PMID 24850914]; SMAD7 (BioGRID) [PMID 15946939, 22773947, 28400336, 33961781]; SMARCC1 (BioGRID/HPRD) [PMID 16055720]; SMARCC2 (BioGRID/HPRD) [PMID 16055720]; SMARCE1 (BioGRID/HPRD) [PMID 16055720]; SMN1 (BioGRID) [PMID 26908624, 34628513]; SMN2 (BioGRID) [PMID 26908624, 34628513]; SMURF1 (HPRD) [PMID 16055720]; SNX18 (IntAct/BioGRID) [PMID 20491914]; SNX9 (IntAct/BioGRID) [PMID 20491914]; SOX2 (BioGRID) [PMID 34732716]; SPART (IntAct/BioGRID/HPRD) [PMID 16055720, 19307600, 19580544, 19765186, 20504295, 28514442 and 1 more]; SPEN (IntAct) [PMID 37219487].
ITCH interacts with SPOP (BioGRID) [PMID 34322378]; STAM (BioGRID) [PMID 22275353, 26508657]; STAM2 (BioGRID) [PMID 22275353]; STK3 (BioGRID) [PMID 36038253]; STRIP2 (IntAct) [PMID 37219487]; SUFU (BioGRID) [PMID 29515120]; TAB1 (BioGRID) [PMID 25714464]; TAF15 (BioGRID) [PMID 36537855]; TAX1BP1 (BioGRID) [PMID 18246070, 33545068]; TGFB1I1 (IntAct) [PMID 37219487]; TGFBR1 (BioGRID) [PMID 15350225]; TGFBR2 (IntAct) [PMID 34591642]; TIGIT (BioGRID) [PMID 33961781]; TIPARP (BioGRID) [PMID 35439318]; TMEM171 (IntAct/BioGRID) [PMID 26186194, 28514442, 33961781]; TMEM255A (IntAct/BioGRID) [PMID 26186194, 28514442, 33961781]; TMEM51 (IntAct/BioGRID) [PMID 26186194, 28514442, 33961781, 37219487]; TMEM92 (IntAct/BioGRID) [PMID 26186194, 28514442, 33961781]; TNFAIP3 (BioGRID) [PMID 34454289]; TNFRSF10B (BioGRID) [PMID 19808964]; TNFRSF19 (BioGRID) [PMID 33961781]; TNFRSF1A (BioGRID) [PMID 32690868]; TNIP2 (BioGRID) [PMID 27609421]; TOLLIP (IntAct/BioGRID) [PMID 21903422, 33545068]; TP53 (IntAct/DIP/BioGRID) [PMID 16908849, 18559494, 21474069, 32807901].
ITCH interacts with TP53BP2 (IntAct/BioGRID) [PMID 25436413, 28400336]; TP63 (IntAct/DIP/BioGRID) [PMID 16908849, 20855944, 22935697, 23370280, 25485500, 33619536]; TP73 (BIND/IntAct/DIP/BioGRID/HPRD) [PMID 15678106, 17110958, 17592138, 30603043, 32513985, 37219487]; TRAF6 (BioGRID) [PMID 18246070]; TRERF1 (IntAct) [PMID 37219487]; TRIM56 (BioGRID) [PMID 35831314]; TRIM66 (BioGRID) [PMID 31753913]; TRIM67 (BioGRID) [PMID 36215168]; TRPC4 (HPRD) [PMID 17110928]; TRPV1 (HPRD) [PMID 17110928]; TRPV4 (BioGRID/HPRD) [PMID 17110928, 20650893]; TTYH3 (IntAct) [PMID 37219487]; TXNIP (BioGRID) [PMID 20068034, 26527736, 27437069, 29378950, 32901881, 35811256]; UBA1 (BioGRID) [PMID 26508657]; UBA52 (DIP) [PMID 17592138]; UBA6 (BioGRID) [PMID 26508657]; UBAP2 (BioGRID/HPRD) [PMID 16055720]; UBAP2L (BIND/BioGRID/HPRD) [PMID 16055720, 35831314]; UBB (IntAct/DIP) [PMID 17592138, 17719543]; UBC (IntAct/DIP/BioGRID) [PMID 17592138, 19343052, 22496338, 23287719, 23644597, 25723849 and 1 more]; UBE2C (BioGRID) [PMID 30017913]; UBE2D1 (BioGRID) [PMID 25723849, 28747490, 30017913]; UBE2D2 (BioGRID) [PMID 11724934, 22496338, 25723849, 26245901, 29643511, 30017913]; UBE2D3 (BioGRID) [PMID 23644597, 25723849, 30017913]; UBE2D4 (BioGRID) [PMID 30017913].
ITCH interacts with UBE2E1 (BioGRID) [PMID 15350225, 19737936, 30017913]; UBE2E2 (IntAct/BioGRID) [PMID 19549727, 30017913, 33762435]; UBE2E3 (BioGRID) [PMID 22496338]; UBE2G1 (BioGRID) [PMID 16446428, 22826439]; UBE2J2 (BioGRID) [PMID 22496338]; UBE2K (BioGRID) [PMID 22496338, 30017913]; UBE2L3 (BioGRID) [PMID 15350225, 15678106, 17038327, 17592138, 17719543, 17996703 and 14 more]; UBE2L6 (IntAct/BioGRID) [PMID 27684187, 37219487]; UBE2M (BioGRID) [PMID 27245101]; UBE2O (BioGRID) [PMID 30017913]; UBE2Q1 (BioGRID) [PMID 30017913]; UBE2Q2 (BioGRID) [PMID 30017913]; UBE2R2 (BioGRID) [PMID 30017913]; URI1 (BioGRID/HPRD) [PMID 16055720]; USP12 (BioGRID) [PMID 22778262, 26811477]; USP13 (IntAct/BioGRID) [PMID 19615732]; USP27X (BioGRID) [PMID 35044632]; USP5 (BioGRID) [PMID 26508657]; USP9X (BioGRID) [PMID 17038327, 19341794, 26508657]; UVRAG (IntAct) [PMID 37219487]; VIRMA (BioGRID) [PMID 29507755]; WASL (IntAct/BioGRID) [PMID 23414517]; WBP1 (IntAct/BioGRID) [PMID 26186194, 28514442, 33961781]; WBP2 (BioGRID) [PMID 16055720, 26508657, 27578003, 29497031]; WBP4 (HPRD) [PMID 16055720].
ITCH interacts with WDR48 (BioGRID) [PMID 22778262]; WWOX (BioGRID/HPRD) [PMID 16055720, 24550385, 25331887]; WWP1 (BioGRID) [PMID 26508657, 33961781, 35271311]; WWP2 (BioGRID) [PMID 25071155]; YAP1 (BioGRID) [PMID 17110958]; YOD1 (BioGRID) [PMID 28416659]; YWHAG (IntAct/BioGRID) [PMID 36931259]; YWHAQ (BioGRID) [PMID 31015455]; YY1 (IntAct) [PMID 37219487]; ZC3H14 (IntAct) [PMID 37219487]; ZRANB1 (BioGRID) [PMID 35944360].
ITCH is in a complex with CPSF6 (CORUM) [PMID 16055720]; DTX3L (CORUM) [PMID 24790097]; EWSR1 (CORUM) [PMID 16055720]; NUDT21 (CORUM) [PMID 16055720]; POLR2A (CORUM) [PMID 16055720]; UBAP2L (CORUM) [PMID 16055720]; USP9X (CORUM) [PMID 17038327].